Organism: Mus musculus
Source: DoRothEA, low-confidence levels D and E
Confidence scale: A (highest, curated) to E (lowest, predicted from motifs or co-expression)

Confidence D, negative mode of regulation (14):
Ccl2 Ccl5 Cdh1 Cdh2 Cldn3 Cxadr Ercc1 Fn1 Fos Fosl1 Pbp2 Thbs1 Tnf Vdr

Confidence D, positive mode of regulation (1):
- Hbegf (heparin-binding EGF-like growth factor)

Transcription factor: Snai1 (snail family zinc finger 1)
